Organism: Bos taurus
Source: Gene Ontology annotations
Aspect: biological process
Evidence codes: IBA biological aspect of ancestor; IEA electronic annotation

Genes annotated directly (1):
- GPD2: involved in, IBA; IEA

GO term: glycerol-3-phosphate shuttle
The process of transferring reducing equivalents from NADH in the cytosol into the mitochondria via glycerol-3-phosphate. Cytosolic glycerol-3-phosphate dehydrogenase uses NADH to convert dihydroxyacetone phosphate (DHAP) to glycerol-3-phosphate (G3P) in the cytosol; G3P then diffuses into the mitochondria where mitochondrial glycerol-3-phosphate dehydrogenase uses FAD to convert G3P back to DHAP; the electrons on the reduced FADH2 are then available for use in the electron transport chain, and DHAP returns to the cytosol to complete the cycle.
Identifier: GO:0006127
Synonyms: glycerol phosphate shuttle; glycerophosphate shuttle
Parent terms: is a NAD+ metabolic process
